# STAT3_CHEA

Organism: Homo sapiens
Source: Enrichr library ENCODE and ChEA Consensus TFs from ChIP-X
Set type: target genes near binding peaks of a transcription factor in ChIP experiments

Genes (177):
ABLIM1 ADRB2 AGFG1 AKAP13 AKAP6 ALG14 ANKMY2 APBB2 ARID5B ARL13B ARL6IP1 ARMC10 ASNS ASXL1 ATP10A BCL3 BCL6 BICDL1 BLTP1 CAMTA1 CBX4 CCDC68 CDH18 CDK19 CERS6
CHD9 CIPC CMAS COBL CPNE8 CREB3L2 CROT CUX2 CYP51A1 CYP7B1 DDX59 DLC1 DNAH5 DYM EBF1 EEA1 EIF1 EIF1AX EMP1 EPHA7 ESRP2 ETV5 ETV6 EZH2 FBXO15
FHOD3 FOS GALNT17 GFPT2 GLIS3 GLS GNPDA1 GTF2A2 HAAO HDAC4 HELB HELLS HK2 HOOK2 HPS3 ICAM1 ID2 IKZF1 IL6ST IRF1 ITGB1 JAZF1 KAT6A KCNJ6 KCNK2
KIRREL1 KLF4 KLHL25 KLHL6 KPNA4 KRCC1 LDHB LHX2 LMX1B LPP LRCH1 LSM4 MAN1A1 MAP3K1 MED4 MGAT4C MLLT3 MLLT6 MMS19 MSX1 MYC MYCN NACC2 NAMPT NAPRT
NDFIP1 NFAT5 NFU1 NRP2 NUDT12 NUP153 ODC1 ORC4 OSBPL1A PABPC1 PAQR8 PARD3B PDE4D PIK3R1 PIM1 PLCL2 PLD1 PNPT1 POU4F2 PPM1L PRKCE PRMT8 PSMD7 PTPN1 PTPRS
QTGAL RBBP6 REST RPH3AL RPTOR RTN4 RUNX3 RYBP SCN8A SEC63 SFMBT2 SFR1 SH3BP1 SKAP2 SLC27A2 SLCO3A1 SMAD7 SNTB2 SNTG2 SOCS2 SOCS3 SPSB1 SSBP2 SSBP4 STAT1
STAT3 STYK1 SULF2 TDRP TENM4 TMEM106A TNFSF8 TPD52 TRIM24 TRIM71 TRMT9B TWF1 U2SURP UBR5 UBTD1 USP32 VPS28 VWC2 XPO6 YWHAZ ZFHX3 ZFP36 ZFP36L1 ZFR ZMYND8
ZNF217 ZSCAN20
